# positive regulation of vascular endothelial growth factor production

Organism: Drosophila melanogaster
Source: Gene Ontology annotations
Aspect: biological process
Evidence codes: IBA biological aspect of ancestor

Any process that increases or activates the frequency, rate, or extent of production of vascular endothelial growth factor.

Genes annotated directly (1):
- Sulf1 (Sulfated): involved in, IBA

Identifier: GO:0010575
Parent terms: is a positive regulation of cytokine production; is a regulation of vascular endothelial growth factor production
Regulates: positively regulates vascular endothelial growth factor production
